Curated gene-disease associations, DisGeNET
Organism: Homo sapiens

Pseudocoloboma: IDH3A
Pseudofolliculitis barbae (disorder): KRT75
Pseudohermaphroditism, Female, With Hypokalemia, Due To Glucocorticoid Resistance: NR3C1
Pseudohyperkalemia Cardiff: SLC4A1
Pseudohyperkalemia, Familial, 2, due to Red Cell Leak: ABCB6
Pseudohypoaldosteronism, Type IIb: WNK4
Pseudohypoaldosteronism, Type IIc: WNK1
Pseudohypoparathyroidism: GNAS
Pseudohypoparathyroidism Type 1B: GNAS, STX16
Pseudohypoparathyroidism Type 1C: GNAS
Pseudohypoparathyroidism, Type Ia: GNAS
Pseudomonas Infections: DCTN4
Pseudomonas aeruginosa infection: DCTN4
Pseudomyotonia (finding): HINT1
Pseudopseudohypoparathyroidism: GNAS
Pseudovaginal Perineoscrotal Hypospadias: SRD5A2
Pseudoxanthoma Elasticum, Incomplete: ABCC6, XYLT1, XYLT2
Pseudoxanthoma Elasticum-Like Disorder with Multiple Coagulation Factor Deficiency: GGCX
Psychogenic Inversion of Circadian Rhythm: AHR, PPARG, SGO1
Psychomotor retardation due to S-adenosylhomocysteine hydrolase deficiency: AHCY
Psychoses, Traumatic: INS
Pterygium: BICD2, IFNA2
Pterygium colli (in some patients): ACTG1
Pterygium, Antecubital: PSD3
Ptosis: ACTG1, PAX7, ZNF462
Puerperal Disorders: PRL
Pulmonary Alveolar Microlithiasis: SLC34A2
Pulmonary Alveolar Proteinosis: CSF2RA, CSF2RB, SFTPC
Pulmonary Arterial Remodeling: ACVRL1, AGT, CXCR2
Pulmonary Arteriovenous Fistulas: ACVRL1
Pulmonary Eosinophilia: MYD88
Pulmonary Veno-Occlusive Disease (disorder): BMPR2, EIF2AK4
Pulmonary alveolar proteinosis, congenital: CSF2RA, CSF2RB, OAS1
Pulmonary arterial hypertension associated with connective tissue disease: HLA-B
Pulmonary arterial hypertension induced by drug: BMPR2
Pulmonary arteriovenous malformation: ACVRL1
Pulmonary capillary hemangiomatosis: EIF2AK4
Pulsatile Tinnitus: IFNA2, RNR1
Punctate keratosis: AAGAB
Purine-Pyrimidine Metabolism, Inborn Errors: DPYD
